Organism: Rattus norvegicus
Source: Gene Ontology annotations
Aspect: biological process
Evidence codes: IDA direct assay

Genes annotated directly (2):
- Mir322 (microRNA 322): involved in, IDA (occurs in aortic smooth muscle cell) PMID:23447642
- Mir322-2 (microRNA mir-322-2): involved in, IDA (occurs in aortic smooth muscle cell) PMID:23447642

GO term: negative regulation of store-operated calcium entry
Any process that stops, prevents or reduces the frequency, rate or extent of store-operated calcium entry.
Identifier: GO:0106128
Parent terms: is a negative regulation of calcium ion transport; is a regulation of store-operated calcium entry
Regulates: negatively regulates store-operated calcium entry
